PAK1IP1 (Homo sapiens): relations recorded in MSigDB transcription factor motif sets

PAK1IP1 has its expression controlled by AR; ATP12A; CEBPA; CEBPG; HAND1; HNF4A; HSF1; ITGAL; LEF1; NR2F2; NR3C1; PAX8; PDX1; POU3F2; PPARA [PMID 19710929]; SPI1; TEF; TLX2; VSX1; ZNF384.